Transcription factor: MAFA (MAF bZIP transcription factor A)
Species: Homo sapiens
Database: ChEA3 tissue library, upper GI
Content: genes co-expressed with the factor in samples of this tissue

Co-expressed genes (299):
KCNJ4, MAZ, MYLK2, HCG4P7, PRDX1P1, RP11-496I2.5, AL589743.1, ALG1L9P, PHB1P9, FKBP4, RP11-79P5.3, COCH, E2F4, CSAG3, HNRNPA1P35, ZBTB45P2, GTF2IP14, LY6K, TUBA1C, RP11-83J16.3, ULBP2, SH3BP1, RP4-669L17.8, MTHFD1P1, CKS1BP3,
RP11-752G15.4, HNRNPUP1, CSAG1, ST13P3, HCAR3, NDUFV2P1, LA16C-60H5.7, RP11-27I1.4, UGT1A6, ACTG1P1, IFNWP19, RP11-435F17.3, PCBP2, RHOBTB2, POLDIP2, GS1-21A4.2, RIOX1, NBEAP3, RBAK-RBAKDN, CTC-471F3.5, AC093724.2, BAHD1, FAM91A1, CYP4F23P, CPSF1P1,
RAB1B, ADORA1, FBXL19, CYP27B1, HCAR2, GAPDHS, ASS1P1, BMS1, KRT8P46, LRRC37A6P, FAM91A3P, AC093616.4, GALNT2, CTB-75G16.1, DUXAP9, RP11-468E2.1, SUV39H1, SELENON, RP11-723O4.3, AC068279.3, ANKRD18EP, KRT3, IGHE, RP11-274B21.2, DUXAP8,
ULK4P2, KIAA0040, ACTG1P3, NLRP3P1, SLCO4A1, RP11-346M5.1, AC243587.1, HMGN2P5, TP53TG3D, CDRT15P1, ZBTB45P1, HNRNPA1P7, ACTG1P10, ZBTB32, TUBA3D, SPTLC1P1, SPDYE2B, CEL, NME1-NME2, ZNF410, ZFY, RNF2P1, NT5C1B, RP11-64D22.5, LRRC37A15P,
KRT18P7, IL9RP3, CD101, OPLAH, BMS1P3, SKOR1, RP11-262H14.11, RP11-343C2.9, RP11-73B2.6, KCNK4, RP11-50E11.2, CYP19A1, ANXA8, TRIM17, PCED1B, HPD, TUBA1B, EIF4BP2, RCC1, ANKRD62P1, AC027682.1, ZNF705EP, CICP16, RP11-104G3.2, CTC-459F4.6,
MYADML2, RP11-192N10.2, ST13P4, PVALEF, AC010547.9, TINCR, AC012501.3, NBPF7P, HMGN2P36, HNRNPA1P15, BEND3P3, API5, CATSPERZ, RP11-274B21.13, RP11-495P10.10, RP11-211N8.3, RP5-1065J22.4, MAPKBP1, GLUD1, KRT8P47, HNRNPA1P62, HNRNPCP7, UBE2L4, RP11-55J15.2, VWFP1,
XXBAC-BPG181B23.6, FAM187B2P, OS9, CDRT15, XXBAC-BPG32J3.20, RP11-10K17.3, LDHAL6B, RPL23AP1, CTD-2575K13.6, AC073464.7, SPDYE18, HMGN2P27, HSD3BP5, RP11-65N13.6, ZP3RP, CCM2L, RP3-511B24.5, UBE2Q2P11, FAM90A12, FADD, TSSK1B, MED28P7, PARP4P3, MAL2, RP11-740N7.4,
RPL29P23, RAET1G, FAM25C, AC144568.4, RP11-702H23.2, GPR50, NUP210P3, RP11-403P17.5, BMS1P7, RP11-119J18.1, RP13-210D15.4, SAA2-SAA4, AHCY, AC007272.3, IFITM4P, ST3GAL1P1, AKR1C8, OR2C3, AC010642.2, SORD2P, RP11-12A20.11, RP11-15B24.3, TSSK2, MT1X, AL450992.6,
RP11-730G20.2, ANTXRL, AC018804.6, RP11-402G3.5, BPIFB9P, RP11-392E22.5, GS1-259H13.13, RP11-433C9.3, NBPF5P, TPBGL, UMOD, RP11-23J9.6, TUBB8B, AC003958.1, KRT41P, HHATL, RP3-465N24.5, PDZK1P1, CTD-2547E10.6, AC007389.1, PGBD4P3, RP5-1059H15.1, CSPG4P13, RP11-727A23.8, RP11-404P21.9,
RP11-231I13.2, AGAP13P, PPP1R2P1, TRGV1, GCSHP3, NRN1L, PDPK2P, TUBA3E, TBC1D3B, PCBP2P1, WHR1B, FAM25BP, GJB5, RBMY2CP, RBMY2DP, AQP2, ACOT6, OR1H1P, RP11-84A14.6, RP11-885B4.2, FAM25G, MT1DP, RP11-611O2.3, KRTAP5-2, ANKRD20A17P,
ANTXRLP1, AP005242.1, DEFB109B, RP11-141C7.5, CTD-2285G11.1, AC096579.13, RP11-69H7.2, OR6F1, RP11-403I13.9, SIGLEC22P, AC004381.8, SAA4, HMGN2P35, RBMY2BP, CEACAM20, RP11-403F21.4, IGKJ1, RP11-369J21.13, GPR79P, YTHDF3, OR7E28P, CYP2G1P, TRGV2, RP11-690I21.3, LBP,
DPPA2P4, TRGV5, SPDYE2, OR5BK1P, OOSP1, CYP4A26P, RP11-236F9.2, RP11-77K12.5, ADAM21, CH17-478G19.2, C1QTNF3-AMACR, DDIT4L, RP11-119D9.4, BMS1P21, RP11-551L14.8, AC131097.4, RP13-210D15.9, CTD-2313N18.7, CLDN34, IGHGP, AP002884.2, CDK3, GRIFIN, KRT18P60
